# tongue vascular element

Organism: Mus musculus
Source: Alliance of Genome Resources curated wild-type expression
Aspect: anatomical structure

Genes expressed here (3):
- Hmx2 (H6 homeobox 2): (TS20, RNA in situ) PMID:11091080
- Hmx3 (H6 homeobox 3): (TS20, RNA in situ) PMID:11091080
- Pecam1 (platelet/endothelial cell adhesion molecule 1): (TS20, immunohistochemistry) PMID:21282641

Identifier: EMAPA:35870
Parent terms: is a alimentary system vascular element; part of tongue
